Set: hsa-miR-3678-3p
Species: Homo sapiens
Database: Harmonizome dataset TargetScan Predicted Conserved microRNA Targets
Link: http://www.targetscan.org/cgi-bin/targetscan/vert_70/targetscan.cgi?mirg=hsa-miR-3678-3p
Set type: microRNA
Association: target gene-microRNA associations predicted using conserved miRNA seed sequences
Measurement: association by computational motif search

Genes (324):
KAT6B, KIF11, FAM120A2P, ERICH3, PPM1E, PCDH7, SKAP2, COPS3, PLP2, GIGYF2, STYX, MICOS10, CDK14, GPR158, DOK5, CNTN4, BAMBI, STAG3L4, ARGLU1, RNPEPL1, MZT1, COL4A4, BPIFB1, PRCP, RAP2C,
RND3, STIM2, DYNC1LI1, SBNO1, ITPR1, PAK1, VOPP1, RNF215, COL5A2, GSK3B, ARL11, MYH10, PAX5, SOX10, NHERF2, HSD11B2, WWP2, MORF4L2, ZDHHC9, WASF3, SPIN1, KITLG, JCAD, MADD, ARL3,
YES1, CDH17, ADAT1, TRIM52, LTBP1, UBXN7, HNRNPA2B1, SYNCRIP, PCSK7, TAL1, MAP4K2, NEBL, RPL22, PLEKHA3, CAPRIN1, CBX1, NTRK2, CALCR, AR, MBTPS2, RP1L1, C10orf55, CLEC16A, PIK3IP1, ZFAND5,
ASCL1, FGF5, ADARB2, RAB1A, CCDC47, TWIST1, SMNDC1, SLC19A2, ATP1B2, WNT1, BTG1, SH3BGR, VASH2, AQP1, SLC16A6, BAP1, SYN2, GRIPAP1, TNRC6B, ADIPOR2, RPL13A, EPG5, POP1, ONECUT2, GRIN3A,
ADAM33, ZFAND6, MAGI1, BMP7, ERBB4, KLF12, KBTBD2, XYLT1, CSNK1A1, KLHL20, ABLIM1, ARK2N, PRPSAP2, TPBGL, PICALM, ARHGEF9, ACTN1, TRIM44, RGS7BP, AMPD2, GPM6B, GEMIN5, PRDX6, AAK1, MAP1LC3A,
NRIP3, MPP1, EPS8, GPRC5B, FNDC5, DYRK2, LRRN1, GBF1, NSF, RAB3B, TMEM127, HYCC2, GPR68, DNAJC21, TMEM167A, TBXT, ERC2, CBFA2T2, DFFA, FIGNL2, ANGPTL2, WAC, PLPPR4, LRRC20, NCS1,
ST3GAL2, CTDSPL, ETV1, PMEPA1, SEC63, MPIG6B, SP8, XPO4, SHISA9, WDR81, KIAA1549L, MAFF, TTL, SLC1A3, LRRC4, PCNX1, PLAU, NIBAN1, SLC2A4, GAS1, ATXN7L3B, SMG5, CD47, TBC1D9, EIF1AD,
XIRP1, CD59, AMMECR1, RC3H1, FHL3, PRMT2, DLG4, GNS, SUPT16H, CCDC134, CSMD3, SCUBE3, BTN2A2, SAMD12, NCDN, CACNB2, ANKRD13C, E2F1, TMEM119, MYO1C, DBT, FAM43B, PADI3, ASPNAT, AHCYL1,
RTF1, IRF1, FIGN, SIRAL1, KPNA4, MID2, RNF4, RREB1, GNAZ, PIGO, PDS5A, MMP16, ICOS, KIF16B, KHNYN, CEP350, MAP1A, NRN1L, MECOM, JUNB, GRHL2, BEAN1, PELI3, TNPO1, PDK3,
CTDSP2, CLU, ALPK3, RCAN2, DMBX1, HRH3, CLDN11, YIPF3, SHROOM3, CPEB4, BRPF1, UBTF, LAT, SHANK2, ATP2B2, KLHL28, WIPI2, USB1, FOXN3, IGSF9B, KCNQ4, CD93, CBX5, GNG2, ANAPC7,
FKBP4, GPAT4, MMP14, MTUS2, NRG2, SMYD1, ZMAT3, RAB11A, FOXP2, NOVA1, KCNH3, ADCYAP1R1, CDH6, SLC18A1, SMAD2, DESI1, KCMF1, BRD2, ZEB2, NR5A1, BTRC, APBA1, KDM7A, SLC30A8, FAM216B,
CMIP, DGKB, DUSP8, LUZP1, USP7, CNNM1, SMAD4, PLEC, WASF2, DSEL, NFIA, GSPT1, NUFIP2, AEBP2, FBXO33, APH1A, KDM4B, SGPL1, UBL3, PHC3, EEF2K, IRF5, NEURL1B, ABAT, IPCEF1,
CTNND1, AGO1, TMEM178B, RRAGD, LPP, NOTCH2NLA, LIMD1, NOL4L, CREBZF, PTGIS, DGKE, TBC1D24, ZDHHC3, RAB8B, ZNF704, MIEF1, ELFN2, IGFBP5, SEPTIN11, PSKH1, ST7L, MAVS, TBC1D30, TANC2
